PMC2742312-1479-7364-3-3-221-S3.PDF-124-CSNK1A1 CSNK1A1
Homo sapiens, Enrichr library Rummagene kinases

Study: PMC2742312
Set type: gene sets mined from supplementary tables of open-access papers
Resource: https://rummagene.com/

Genes (32):
GM2A RPS14 G3BP1 GLRA1 ZNF679 ITK HAVCR2 CSF1R ADAM19 SLC36A3 FAT2 ZNF486 CDX1 ANXA6 LSM11 ZNF722 ATOX1 MFAP3 PPARGC1B CAMK2A CD74 MRPL22 ZNF506 SLC26A2 CNOT8
CYFIP2 GPX3 SLC36A1 ZNF735 MYOZ3 DCTN4 PDGFRB
